GO term: 2',3'-cyclic-nucleotide 3'-phosphodiesterase activity
Species: Mus musculus
Database: Gene Ontology annotations
Description: Catalysis of the reaction: nucleoside 2',3'-cyclic phosphate + H2O = nucleoside 2'-phosphate.
Identifier: GO:0004113
Synonyms: 2',3'-cyclic nucleotide 3'-phosphodiesterase activity
Parent terms: is a cyclic-nucleotide phosphodiesterase activity
Aspect: molecular function
Evidence codes: IBA biological aspect of ancestor; IDA direct assay; IEA electronic annotation; IMP mutant phenotype; ISO sequence orthology; ISS sequence or structural similarity

Genes annotated directly (1):
- Cnp (2',3'-cyclic nucleotide 3' phosphodiesterase): enables, IDA PMID:12590258; IMP (occurs in extracellular region; part of cyclic nucleotide catabolic process; has input 2',3'-cyclic AMP(1-); has output adenosine 2'-phosphate(2-)) PMID:23922219; IEA; ISS; 2 more
